# Duodenal adenocarcinoma

Organism: Homo sapiens
Source: Human Phenotype Ontology gene annotations

A malignant epithelial tumor with a glandular organization that originates in the duodenum.

Genes with this phenotype in their diseases (7):
- MSH2 (mutS homolog 2): Muir-Torre syndrome (OMIM:158320)
- GREM1 (gremlin 1, DAN family BMP antagonist): Hereditary mixed polyposis syndrome (ORPHA:157794, very rare)
- APC (APC regulator of Wnt signaling pathway): familial adenomatous polyposis 1 (OMIM:175100, 5%); Familial adenomatous polyposis (ORPHA:733, occasional)
- SMAD4 (SMAD family member 4): juvenile polyposis syndrome (OMIM:174900, occasional)
- MLH1 (mutL homolog 1): Muir-Torre syndrome (OMIM:158320)
- NTHL1 (nth like DNA glycosylase 1): familial adenomatous polyposis 3 (OMIM:616415, 1/7); NTHL1-related polyposis (ORPHA:454840, occasional)
- BMPR1A (bone morphogenetic protein receptor type 1A): juvenile polyposis syndrome (OMIM:174900, occasional); Hereditary mixed polyposis syndrome (ORPHA:157794, very rare)

Identifier: HP:0006771
Parent terms: is a Adenocarcinoma of the small intestine
